Organism: Homo sapiens
Source: miEAA, miRTarBase mature

microRNAs (25):
hsa-miR-215-5p, hsa-miR-4446-5p, hsa-miR-4490, hsa-miR-6878-5p, hsa-miR-192-5p, hsa-miR-30c-2-3p, hsa-miR-4704-3p, hsa-miR-3175, hsa-miR-3126-3p, hsa-miR-30c-1-3p, hsa-miR-6731-5p, hsa-miR-1298-3p, hsa-miR-6788-5p, hsa-miR-6883-5p, hsa-miR-8085, hsa-miR-4728-5p, hsa-miR-6734-5p, hsa-miR-149-3p, hsa-miR-3679-3p, hsa-miR-335-5p, hsa-miR-6763-3p, hsa-miR-1827, hsa-miR-4774-5p, hsa-miR-6785-5p, hsa-miR-6871-5p

microRNA set: PTPRE
